# GTF2IRD2B (GTF2I repeat domain containing 2B)

Organism: Homo sapiens
Source: ChEA3 tissue library, skin
Content: genes co-expressed with the factor in samples of this tissue

Co-expressed genes (300):
GTF2IRD2, ASPA, TRIM73, CHST12, ZNF506, FN3K, MYH7B, RP11-111M22.2, ZNF383, ZNF554, ZNF891, OR7D2, RPS6KA5, SULT1C2, STARD9, SIGLEC10, ZNF280D, CROCCP3, SENP7, RASGRP3, CCDC30, SLC35E3, DACT3, CCL16, SSTR2,
HCAR1, ZNF713, CHN2, ZBTB8B, RP4-701O16.5, OLA1P3, C5AR2, LRRC74B, CA5A, TSLIG3C, C4BPB, KCNB1, ACACB, ABCA9, TRMT9B, USHBP1, SYNE1, LRMDA, XKR4, RP11-307A17.2, AP3B2, MPV17L, LHFPL5, C12orf76, MCF2L2,
SPIRE2, FER1L5, ZNF519, MAP3K15, UNC13C, PLEKHD1, AP4S1, ZBTB20, LRCH3, RNFT2, TOGARAM2, DDX25, RSKR, MBD5, BCL2L14, SGK3, CAPS, ACSL6, ZNF26, SAG, ZNF99, YIPF4, HRG, SLC25A16, PKD2L2,
ZNF397, MOGAT3, FFAR2, ZNF37BP, TMEM213, IMPG2, MAPT, ZNF774, ZEB2, CTD-2554C21.2, ZNF844, AGO3, ENOSF1, CATSPERG, PKD1L2, SLC14A2, KLRD1, MPLKIP, ARID1B, IYD, SCAND2P, RP11-568K15.1, IDO2, AC000367.1, ZBTB8A,
AOPEP, ANKRD36, LRRC2, SLC60A2, CDKL5, SPATA6L, RP11-507M3.1, CNKSR3, N4BP2L2, GUSBP3, INPP5B, PTGES3L, PDZD7, CLN3, SERPINA10, DYNAP, HIF3A, CTB-134H23.3, ZNF471, GIMAP1, NIBAN3, DAPK2, GSG1, MOBP, EFCAB12,
ZNF665, IGSF6, ACSM2B, KIAA2012, SLC27A1, SLC9A4, SLC2A5, TMEM236, RYR3, KIR3DX1, MAPKAPK5, BAZ2B, ZNF556, ACOT11, C2orf81, TMC2, WTIP, MRPS17P1, ZNF382, TFDP2, PDE4C, SFXN5, PIAS2, GALR1, ZNF470,
HNRNPA1P54, CFAP74, A1BG, CCDC171, DMAC2L, USP8, EFHC1, TLCD2, POU5F2, KANSL1L, MDM4, ZDHHC24, TRIM4, RP11-484L7.2, CYP3A5, CHRNA7, C8orf34, KIF6, SPN, ZC3H12D, ZNF793, F2RL3, CCDC57, SBF2, PPM1K,
OR7E94P, CTD-2521M24.4, SYT17, ZC3H8, PRORSD1P, SMIM31, TEX9, SCRG1, SETDB2, ABCA5, YAF2, RP11-484L7.1, ZC3H6, BTNL9, KB-1980E6.2, TCAF2, LAT2, CTCFL, ZBTB37, EML6, OPHN1, ACSM2A, OPRD1, CFAP221, PPP5D1P,
ZNF785, ZNF445, FAM227A, SHE, LINC02210, RPS6KL1, ARSD, RP1L1, NBPF9, TNRC6B, GFI1B, EYS, HELB, EPC1, VPS13B, PCDHA4, RP11-153M7.3, ZNF347, NAIP, CCL28, TMEM130, PEAK1, IL12RB1, CPQ, C2orf92,
SLC11A1, MORN3, RP5-1000K24.2, IAPP, FAM221A, ZNF442, LRRC57, ANKRD12, GP2, LY9, HCN1, GPR155, TTC7B, FBXL20, ZNF283, HINFP, CNR2, TTLL3, SLC13A5, HLA-L, NPFFR1, IGHVII-20-3, MTRFR, NOTCH4, SLC52A1,
ANKRD36B, PDE6A, CACNA1D, RBFOX3, SLC47A1, FGF13, PLA2G4C, CRACR2A, CCDC90B, SLC19A3, SCIMP, FRRS1L, HAMP, ARHGAP28, RSRP1, ALPK1, SLC25A45, NPHP3, FCAR, ARRB1, GOLGA8R, TMEM266, ZNF766, CACNB4, ABCC9,
CFLAR, TMEM192, RP11-15G8.1, ARHGEF9, TPTE2P2, HERC2P9, MACROD2, CLNK, GABRG3, RP5-859M6.1, ABCA6, ZFP14, PLCE1, RP11-44M6.3, RP11-169L17.3, AC156455.2, DISC1, SZT2, MGAT4C, CCDC27, TCTN1, RP11-551L14.4, LAIR1, SPIB, ZNF431
